Phenotype: abolished protein localization to mitotic spindle during mitosis
Species: Schizosaccharomyces pombe
Database: PomBase single-locus phenotype annotations
Description: A cell phenotype observed in the vegetative growth phase of the life cycle in which the localization of a protein to the mitotic spindle does not occur during mitosis.
Identifier: FYPO:0004754
Synonyms: abolished protein localization to mitotic spindle during mitotic nuclear division; abolished protein localization to spindle during mitosis; protein localisation to mitotic spindle abolished during mitosis; protein localization to mitotic spindle abolished during mitosis; protein localization to spindle abolished during mitosis during vegetative growth
Parent terms: is a abolished protein localization to mitotic spindle
Child terms with annotated genes: abolished protein localization to mitotic spindle midzone during anaphase (6); abolished protein localization to mitotic spindle polar microtubules during anaphase B (2)

Genes whose perturbation gives this phenotype (2):
- cut1 (separase): cut1(705-1828) (partial_amino_acid_deletion, Not assayed or wild type, microscopy) PMID:9635190
- cut7 (kinesin-5 family plus-end directed microtubule motor, bimC subfamily Cut7): NLS-cut7-ST22 (fusion_or_chimera, Not assayed or wild type, microscopy) PMID:25348260; NLS-cut7-T22 (fusion_or_chimera, Not assayed or wild type, microscopy) PMID:25348260

Further genes annotated to more specific terms (6):
dis1, mis4, clp1, ase1, rad21, bir1
